Gene set: Renal Insufficiency, Chronic
Species: Homo sapiens
Database: Harmonizome dataset CTD Gene-Disease Associations
Link: http://ctdbase.org/detail.go?type=disease&acc=MESH:D051436
Set type: disease
Association: gene-disease associations by manual literature curation
Measurement: association by literature curation

Genes (102):
- NGF (nerve growth factor)
- RETN (resistin)
- PDGFRB (platelet derived growth factor receptor beta)
- TNF (tumor necrosis factor)
- BAX (BCL2 associated X, apoptosis regulator)
- CYCS (cytochrome c, somatic)
- VEGFA (vascular endothelial growth factor A)
- IL2 (interleukin 2)
- BCL2 (BCL2 apoptosis regulator)
- PTGS2 (prostaglandin-endoperoxide synthase 2)
- NOS3 (nitric oxide synthase 3)
- IL1B (interleukin 1 beta)
- AKT1 (AKT serine/threonine kinase 1)
- FOS (Fos proto-oncogene, AP-1 transcription factor subunit)
- IL6 (interleukin 6)
- SOD1 (superoxide dismutase 1)
- BIRC2 (baculoviral IAP repeat containing 2)
- CXCL1 (C-X-C motif chemokine ligand 1)
- HMOX1 (heme oxygenase 1)
- CAT (catalase)
- BIRC5 (baculoviral IAP repeat containing 5)
- PPARG (peroxisome proliferator activated receptor gamma)
- CCND2 (cyclin D2)
- TGFB1 (transforming growth factor beta 1)
- HSPA5 (heat shock protein family A (Hsp70) member 5)
- CD44 (CD44 molecule (IN blood group))
- JUN (Jun proto-oncogene, AP-1 transcription factor subunit)
- SOD2 (superoxide dismutase 2)
- PARP1 (poly(ADP-ribose) polymerase 1)
- COL18A1 (collagen type XVIII alpha 1 chain)
- CASP3 (caspase 3)
- CASP9 (caspase 9)
- FASLG (Fas ligand)
- XIAP (X-linked inhibitor of apoptosis)
- ATP1A1 (ATPase Na+/K+ transporting subunit alpha 1)
- CDH1 (cadherin 1)
- NFKB1 (nuclear factor kappa B subunit 1)
- RELA (RELA proto-oncogene, NF-kB subunit)
- MYC (MYC proto-oncogene, bHLH transcription factor)
- IL10 (interleukin 10)
- FLT1 (fms related receptor tyrosine kinase 1)
- FN1 (fibronectin 1)
- TP53 (tumor protein p53)
- TJP1 (tight junction protein 1)
- NFE2L2 (NFE2 like bZIP transcription factor 2)
- CCL5 (C-C motif chemokine ligand 5)
- NOS2 (nitric oxide synthase 2)
- CASP6 (caspase 6)
- ALB (albumin)
- GSK3B (glycogen synthase kinase 3 beta)
- CASP8 (caspase 8)
- ITGA3 (integrin subunit alpha 3)
- GSK3A (glycogen synthase kinase 3 alpha)
- CDKN1B (cyclin dependent kinase inhibitor 1B)
- COL1A1 (collagen type I alpha 1 chain)
- VCAM1 (vascular cell adhesion molecule 1)
- KL (klotho)
- CCND1 (cyclin D1)
- GPT (glutamic--pyruvic transaminase)
- APP (amyloid beta precursor protein)
- PCNA (proliferating cell nuclear antigen)
- UCP2 (uncoupling protein 2)
- FAS (Fas cell surface death receptor)
- CASP1 (caspase 1)
- MAPK3 (mitogen-activated protein kinase 3)
- MPO (myeloperoxidase)
- MAPK1 (mitogen-activated protein kinase 1)
- DDIT3 (DNA damage inducible transcript 3)
- RXRA (retinoid X receptor alpha)
- KDR (kinase insert domain receptor)
- CDKN1A (cyclin dependent kinase inhibitor 1A)
- EGFR (epidermal growth factor receptor)
- CCL2 (C-C motif chemokine ligand 2)
- MMP2 (matrix metallopeptidase 2)
- FSHB (follicle stimulating hormone subunit beta)
- MAP2K1 (mitogen-activated protein kinase kinase 1)
- CXCL8 (C-X-C motif chemokine ligand 8)
- ZEB1 (zinc finger E-box binding homeobox 1)
- JUNB (JunB proto-oncogene, AP-1 transcription factor subunit)
- GSR (glutathione-disulfide reductase)
- PLAT (plasminogen activator, tissue type)
- BAD (BCL2 associated agonist of cell death)
- G6PD (glucose-6-phosphate dehydrogenase)
- LTA (lymphotoxin alpha)
- TLR4 (toll like receptor 4)
- NEDD9 (neural precursor cell expressed, developmentally down-regulated 9)
- FGF2 (fibroblast growth factor 2)
- TFRC (transferrin receptor)
- PECAM1 (platelet and endothelial cell adhesion molecule 1)
- NFKBIB (NFKB inhibitor beta)
- DUSP1 (dual specificity phosphatase 1)
- ATF6 (activating transcription factor 6)
- BCL2L1 (BCL2 like 1)
- CDK4 (cyclin dependent kinase 4)
- TNFSF10 (TNF superfamily member 10)
- HSPA1A (heat shock protein family A (Hsp70) member 1A)
- TGFBR1 (transforming growth factor beta receptor 1)
- GSTP1 (glutathione S-transferase pi 1)
- LHB (luteinizing hormone subunit beta)
- S100B (S100 calcium binding protein B)
- ACTA2 (actin alpha 2, smooth muscle)
- ICAM1 (intercellular adhesion molecule 1)
